TG(22:5(4Z,7Z,10Z,13Z,16Z)/20:3n6/20:4(8Z,11Z,14Z,17Z))
Homo sapiens, Harmonizome dataset HMDB Metabolites of Enzymes

Link: http://www.hmdb.ca/metabolites/HMDB55056
Set type: metabolite
Association: protein-metabolite associations by manual literature curation
Measurement: association by literature curation

Genes (34):
LPL MTTP PNLIP CPT2 PLB1 LIPE APOB MOGAT3 MOGAT2 DGAT1 P4HB LIPG APOC3 APOA4 CD36 MOGAT1 CETP APOA5 CES1 PNLIPRP1 CEL SLC27A1 DGAT2 LIPF PNLIPRP2
APOA1 CPT1B LIPA MGLL PNPLA3 LIPC CPT1A PNPLA4 APOE
